synaptic vesicle recycling via endosome
Rattus norvegicus, Gene Ontology annotations

Synaptic vesicle recycling where vesicles endocytosed via clathrin-coated pits re-acidify and refill with neurotransmitters after passing through an endosomal intermediate.

Identifier: GO:0036466
Synonyms: recycling endosome localization within postsynapse
Parent terms: is a synaptic vesicle recycling; is a intracellular transport; part of synaptic vesicle endosomal processing
Child terms with annotated genes: synaptic vesicle budding from endosome (4); clathrin-dependent synaptic vesicle endocytosis (1)
Aspect: biological process
Evidence codes: EXP inferred from experiment; IBA biological aspect of ancestor; IDA direct assay; IMP mutant phenotype

Genes annotated directly (5):
- Rab7a (RAB7A, member RAS oncogene family): involved in, EXP (occurs in hippocampal formation) PMID:29950309; IDA (occurs in hippocampal formation) PMID:29950309
- Bcl2l1 (Bcl2-like 1): involved in, IMP PMID:23792689
- Myo5b (myosin Vb): involved in, IDA (occurs in glutamatergic synapse; occurs in hippocampal formation) PMID:18984164; IMP (occurs in glutamatergic synapse; occurs in hippocampal formation) PMID:18984164
- Bloc1s6 (biogenesis of lysosomal organelles complex 1 subunit 6): involved in, IBA
- Dnm1l (dynamin 1-like): involved in, IMP PMID:23792689

Further genes annotated to more specific terms (5):
- Btbd8 (BTB domain containing 8)
- Ap1g1 (adaptor related protein complex 1 subunit gamma 1)
- Ap3d1 (adaptor related protein complex 3 subunit delta 1)
- Ap1s2 (adaptor related protein complex 1 subunit sigma 2)
- Itsn1 (intersectin 1)
